# glycophagy

Organism: Danio rerio
Source: Gene Ontology annotations
Aspect: biological process
Evidence codes: IBA biological aspect of ancestor; IEA electronic annotation

The selective degradation of glycogen by macroautophagy.

Genes annotated directly (1):
- stbd1 (starch binding domain 1): involved in, IBA; IEA

Genes annotated directly: involved in, IBA (4):
atg3 wdr45 wdr45b wipi2

Identifier: GO:0061723
Parent terms: is a glycogen catabolic process; is a macroautophagy
